GO term: defense response
Species: Mus musculus
Database: Gene Ontology annotations
Description: Reactions, triggered in response to the presence of a foreign body or the occurrence of an injury, which result in restriction of damage to the organism attacked or prevention/recovery from the infection caused by the attack.
Identifier: GO:0006952
Synonyms: defence response; physiological defense response
Parent terms: is a response to stress
Child terms with annotated genes: behavioral defense response (49); defense response to nematode (4); defense response to tumor cell (11); respiratory burst involved in defense response (7); inflammatory response (520); cellular defense response (14); defense response to bacterium (393); defense response to fungus (54); defense response to virus (279); defense response to other organism (764)
Aspect: biological process
Further genes annotated only to more specific terms: 1257
Evidence codes: IBA biological aspect of ancestor; IDA direct assay; IEA electronic annotation; IMP mutant phenotype; ISO sequence orthology; NAS non-traceable author statement; RCA reviewed computational analysis; TAS traceable author statement

Genes annotated directly (27):
- Acod1 (aconitate decarboxylase 1): involved in, IDA PMID:23610393; IBA; IEA; ISO
- Ccr5 (C-C motif chemokine receptor 5): acts upstream of or within, IMP PMID:10528159
- Cd74 (CD74 antigen (invariant polypeptide of major histocompatibility complex, class II antigen-associated)): acts upstream of or within, IMP PMID:8098731; IMP PMID:8294875
- Colec10 (collectin sub-family member 10): involved in, NAS PMID:12450124
- Cst3 (cystatin C): involved in, ISO
- Fcgr2b (Fc receptor, IgG, low affinity IIb): acts upstream of or within, IMP PMID:11994421
- H2-L (histocompatibility 2, D region locus L): acts upstream of or within, TAS PMID:3510743
- Hsf1 (heat shock factor 1): involved in, ISO
- Ido1 (indoleamine 2,3-dioxygenase 1): acts upstream of or within, TAS PMID:2419335
- Ifi47 (interferon gamma inducible protein 47): acts upstream of or within, IMP PMID:11457893
- Irgm1 (immunity-related GTPase family M member 1): acts upstream of or within, IMP PMID:11457893
- Lsp1 (lymphocyte specific 1): acts upstream of or within, IMP PMID:10961883
- Mfhas1 (malignant fibrous histiocytoma amplified sequence 1): involved in, IMP PMID:20616063
- Nlrp10 (NLR family, pyrin domain containing 10): acts upstream of or within, RCA PMID:12819136
- Nlrp4a (NLR family, pyrin domain containing 4A): acts upstream of or within, RCA PMID:12819136
- Nod1 (nucleotide-binding oligomerization domain containing 1): acts upstream of or within, RCA PMID:12819136
- Nod2 (nucleotide-binding oligomerization domain containing 2): involved in, TAS PMID:15967716
- Rela (Rela proto-oncogene, NFKB subunit): acts upstream of or within, IMP PMID:9120401
- Ssc5d (scavenger receptor cysteine rich family, 5 domains): acts upstream of or within, IDA PMID:21217009 | involved in, IBA
- Tap1 (transporter 1, ATP-binding cassette, sub-family B (MDR/TAP)): acts upstream of or within, IMP PMID:1473153
- Tapbp (TAP binding protein): acts upstream of or within, IMP PMID:10981964
- Tgfb1 (transforming growth factor, beta 1): acts upstream of or within, TAS PMID:8421714 | involved in, IEA
- Tlr1 (toll-like receptor 1): acts upstream of or within, IMP PMID:12091878
- Tlr2 (toll-like receptor 2): acts upstream of or within, IMP PMID:12091878
- Tlr3 (toll-like receptor 3): acts upstream of or within, IMP PMID:11607032
- Tnf (tumor necrosis factor): acts upstream of or within, IMP PMID:8395024; IMP PMID:9223320
- Tnfrsf1a (tumor necrosis factor receptor superfamily, member 1a): acts upstream of or within, IMP PMID:8387893

Genes annotated directly: involved in, IEA (106):
Apobec3, AY761185, Camp, Cd40, Cd83, Cxcl1, Cxcl10, Cxcl12, Cxcl13, Cxcl15, Cxcl2, Cxcl3, Cxcl5, Cxcl9, Defa-rs10, Defa-rs12, Defa-rs2, Defa1, Defa10, Defa11, Defa12, Defa13, Defa14, Defa15, Defa16,
Defa17, Defa2, Defa20, Defa21, Defa22, Defa23, Defa24, Defa25, Defa26, Defa27, Defa28, Defa29, Defa3, Defa30, Defa31, Defa34, Defa35, Defa38, Defa39, Defa4, Defa40, Defa41, Defa5, Defa7, Defa8,
Defa9, Defb1, Defb10, Defb11, Defb13, Defb14, Defb2, Defb3, Defb37, Defb38, Defb39, Defb4, Defb40, Defb48, Defb5, Defb6, Defb7, Defb8, Defb9, Fadd, Gm13271, Gm13275, Gm13276, Gm13283, Hck,
Ifna1, Ifna11, Ifna12, Ifna13, Ifna14, Ifna15, Ifna16, Ifna2, Ifna4, Ifna5, Ifna6, Ifna7, Ifna9, Ifnab, Ifnb1, Ifne, Ifngr1, Ifnk, Il1rl2, Klrk1, Lyn, Ngp, Pf4, Pik3cd, Ppbp,
Sp140, Spag11a, Spag11b, Tbk1, Tyrobp, Was

Genes annotated directly: involved in, IBA (13):
- Stat5b (signal transducer and activator of transcription 5B)
- Stat1 (signal transducer and activator of transcription 1)
- Stat4 (signal transducer and activator of transcription 4)
- Nox4 (NADPH oxidase 4)
- Duox1 (dual oxidase 1)
- Stat3 (signal transducer and activator of transcription 3)
- Duox2 (dual oxidase 2)
- Stat6 (signal transducer and activator of transcription 6)
- Nox1 (NADPH oxidase 1)
- Nox3 (NADPH oxidase 3)
- Stat5a (signal transducer and activator of transcription 5A)
- Stat2 (signal transducer and activator of transcription 2)
- Cybb (cytochrome b-245, beta polypeptide)
